DisGeNET Gene-Disease Associations
Organism: Homo sapiens
Source: Harmonizome
Gene-disease associations sourced from curated repositories, GWAS catalogues, animal models and the scientific literature

Meacham Syndrome (Disorder): WT1
Progressive Ptosis: CHAT, PABPN1
  A progressive form of ptosis. (Human Phenotype Ontology, HP_0007838)
Proliferative Verrucous Oral Leukoplakia: CDKN2A, CRP, CXCL8, GMNN, IL6, MCM2
Clear Cell Hidradenoma: CRTC1, MAML2
Fallopian Tube Cancer: TP53
  A female reproductive organ cancer that is located_in fallopian tube. (Human Disease Ontology, DOID_1964)
Metaplastic Squamous Cell Carcinoma: ERBB2, PGR
1P31P32 Microdeletion Syndrome: NFIA
Hypocalcification Of Dental Enamel: PEX6, RELT
Mucocutaneous Ulcer: TNFRSF8
Metaphyseal Enchondromatosis With D-2-Hydroxyglutaric Aciduria: IDH1
Congenital Renal Hypoplasia: PAX2
Index Myopia: ADAMTS17
Hypersomnia With Periodic Respiration: BCHE
Pulmonary Alveolar Hemorrhage: ENHO, F2, MPO
  bleeding into the small sac-like dilations of the distal airspace of the lung (Mammalian Phenotype Ontology, MP_0010909)
Hypergonadotropic Ovarian Failure, X-Linked: CYP2C19, FMR1, NFE2L2, NR5A1, WT1, XPNPEP2
Alpha-Fetoprotein Deficiency: AFP
Gastric Infection: IDO1, IFNG, IL2RA, ISG20, MEFV
Congenital Stenosis Of Pulmonary Valve: PTPN11
Recurrent Sarcoma: ZFTA, RELA
Phosphoenolpyruvate Carboxykinase Deficiency: PCK1, PCK2
  Phosphoenolpyruvate carboxykinase (PEPCK) deficiency is a gluconeogenesis disorder that manifests by hypoglycaemia, progressive neurological deterioration, severe liver failure, Fanconi syndrome and developmental delay. (Orphanet Rare Disease Ontology, Orphanet_2880)
Ureteral Calculi: CAT, GSR, GSTP1, LCN2, NOS3, SOD1
Aortic Stenosis Symptomatic: CCL21, CMA1, EPO
Lipoyltransferase 1 Deficiency: LIPT1, MITD1
Broad Ulna: SHOX
  Increased width of the ulna. (Human Phenotype Ontology, HP_0003993)
Herpetosoma Infection: CTSL
Reactive Gastritis: TP53
Ochronotic Arthritis: HGD
Incipient Ovarian Failure: AMH
Rectal Stenosis: ZIC3
Paradoxical Myotonia: SCN4A
  A type of myotonia that worsens with repeated muscle contractions. (Human Phenotype Ontology, HP_0011809)
